Organism: Mus musculus
Source: Alliance of Genome Resources disease annotations
Evidence codes: IEA electronic annotation

Associated genes (5):
- Crh (corticotropin releasing hormone): marker via orthology, IEA based on Crh (Rno)
- Htr3a (5-hydroxytryptamine (serotonin) receptor 3A): implicated via orthology, IEA based on HTR3A (Hsa)
- Ifng (interferon gamma): marker via orthology, IEA based on Ifng (Rno)
- Il10 (interleukin 10): implicated via orthology, IEA based on IL10 (Hsa)
- Slc6a4 (solute carrier family 6 (neurotransmitter transporter, serotonin), member 4): implicated via orthology, IEA based on SLC6A4 (Hsa)

Further genes annotated to more specific terms (1):
- Nos3 (nitric oxide synthase 3, endothelial cell)

Disease: functional gastric disease
Identifier: DOID:1159
Parent terms: is a stomach disease
Child terms with annotated genes: gastroparesis (1)
